negative regulation of cation transmembrane transport
Homo sapiens, Gene Ontology annotations

Any process that stops, prevents or reduces the frequency, rate or extent of cation transmembrane transport.

Identifier: GO:1904063
Synonyms: down regulation of cation transmembrane transport; down-regulation of cation transmembrane transport; downregulation of cation transmembrane transport
Parent terms: is a negative regulation of monoatomic ion transmembrane transport; is a regulation of monoatomic cation transmembrane transport
Regulates: negatively regulates monoatomic cation transmembrane transport
Child terms with annotated genes: negative regulation of iron ion transmembrane transport (2); negative regulation of zinc ion transmembrane transport (1); negative regulation of potassium ion transmembrane transport (22); negative regulation of sodium ion transmembrane transport (11); negative regulation of calcium ion transmembrane transport (39)
Aspect: biological process
Evidence codes: IDA direct assay

Genes annotated directly (1):
- MMP9 (matrix metallopeptidase 9): involved in, IDA PMID:24164424

Further genes annotated to more specific terms (73):
- ADAM23 (ADAM metallopeptidase domain 23)
- AGT (angiotensinogen)
- ANK3 (ankyrin 3)
- ATP1A2 (ATPase Na+/K+ transporting subunit alpha 2)
- BIN1 (bridging integrator 1)
- CACNA1F (calcium voltage-gated channel subunit alpha1 F)
- CALCA (calcitonin related polypeptide alpha)
- CALM1 (calmodulin 1)
- CALM2 (calmodulin 2)
- CALM3 (calmodulin 3)
- CAMK2D (calcium/calmodulin dependent protein kinase II delta)
- CAV1 (caveolin 1)
- CAV3 (caveolin 3)
- CBARP (CACN subunit beta associated regulatory protein)
- COMMD1 (copper metabolism domain containing 1)
- CRHR1 (corticotropin releasing hormone receptor 1)
- EPO (erythropoietin)
- FKBP1B (FKBP prolyl isomerase 1B)
- FMR1 (fragile X messenger ribonucleoprotein 1)
- GPR35 (G protein-coupled receptor 35)
- GSTO1 (glutathione S-transferase omega 1)
- HAMP (hepcidin antimicrobial peptide)
- ISCU (iron-sulfur cluster assembly enzyme)
- KCNE1 (potassium voltage-gated channel subfamily E regulatory subunit 1)
- KCNE2 (potassium voltage-gated channel subfamily E regulatory subunit 2)
- KCNE3 (potassium voltage-gated channel subfamily E regulatory subunit 3)
- KCNE5 (potassium voltage-gated channel subfamily E regulatory subunit 5)
- KCNH2 (potassium voltage-gated channel subfamily H member 2)
- KCNQ1 (potassium voltage-gated channel subfamily Q member 1)
- KCNRG (potassium channel regulator)
- LGI1 (leucine rich glioma inactivated 1)
- MCUB (mitochondrial calcium uniporter dominant negative subunit beta)
- MIR1-1 (microRNA 1-1)
- MIR103A1 (microRNA 103a-1)
- MIR192 (microRNA 192)
- MIR200C (microRNA 200c)
- MIR208A (microRNA 208a)
- MIR208B (microRNA 208b)
- MIR212 (microRNA 212)
- MIR24-1 (microRNA 24-1)
- MIR26A1 (microRNA 26a-1)
- MIR29B1 (microRNA 29b-1)
- MIR30D (microRNA 30d)
- MIR328 (microRNA 328)
- MIR448 (microRNA 448)
- MIR499A (microRNA 499a)
- NEDD4 (NEDD4 E3 ubiquitin protein ligase)
- NEDD4L (NEDD4 like E3 ubiquitin protein ligase)
- NOS1 (nitric oxide synthase 1)
- NTSR1 (neurotensin receptor 1)
- OSR1 (odd-skipped related transcription factor 1)
- PCSK9 (proprotein convertase subtilisin/kexin type 9)
- PLN (phospholamban)
- PPP3CA (protein phosphatase 3 catalytic subunit alpha)
- PPP3CB (protein phosphatase 3 catalytic subunit beta)
- PPP3CC (protein phosphatase 3 catalytic subunit gamma)
- PPP3R1 (protein phosphatase 3 regulatory subunit B, alpha)
- PPP3R2 (protein phosphatase 3 regulatory subunit B, beta)
- PRKCE (protein kinase C epsilon)
- RGS4 (regulator of G protein signaling 4)
- SESTD1 (SEC14 and spectrin domain containing 1)
- SLC30A1 (solute carrier family 30 member 1)
- SLN (sarcolipin)
- STK39 (serine/threonine kinase 39)
- TGFB1 (transforming growth factor beta 1)
- TLR9 (toll like receptor 9)
- TMBIM6 (transmembrane BAX inhibitor motif containing 6)
- UBQLN1 (ubiquilin 1)
- UBR3 (ubiquitin protein ligase E3 component n-recognin 3)
- UCP2 (uncoupling protein 2)
- VDAC1 (voltage dependent anion channel 1)
- WWP2 (WW domain containing E3 ubiquitin protein ligase 2)
- YWHAE (tyrosine 3-monooxygenase/tryptophan 5-monooxygenase activation protein epsilon)
